Set: Chromosome 18q deletion syndrome
Species: Homo sapiens
Database: Enrichr library Rare Diseases AutoRIF ARCHS4 Predictions
Set type: genes associated with a disease
Resource: https://amp.pharm.mssm.edu/geneshot/

Genes (200):
AAK1, ABCA2, ACSL6, ADAM22, AK5, AKAP11, AKAP6, AMER2, ANK2, ANKS1B, APBB1, APC, APLP1, AQP4, ARHGAP21, ARNT2, ASPA, ATP1A2, ATP1A3, ATP1B2, ATP2B2, ATP6V0A1, ATP8A1, B3GAT1, BLTP1,
BRSK1, BSN, CADM2, CADM3, CADPS, CALM1, CAMK2A, CAMK2B, CAMK4, CAMKK2, CARNS1, CBX7, CEND1, CHN1, CLASP2, CLIP3, CNDP1, CNP, CNTNAP4, CPLX2, CTNND2, DAAM2, DBNDD2, DIP2B, DIRAS2,
DLG2, DLG4, DLGAP1, DNAJC6, DNM1, DNM3, DOCK3, DST, EPB41L3, ERMN, FAIM2, FAM131B, FAM168A, FGF1, FMNL2, FRY, FRYL, GABBR1, GAS7, GNAO1, GPR37, GPRASP1, GPRC5B, GRIA2, GRIN1,
GRIN2A, HAPLN2, HECTD4, HERC1, HIPK2, HPCAL4, IDS, ITPKB, KALRN, KCNA2, KCNC1, KCNJ10, KCNJ9, KCNT1, KIAA0513, KIF1A, KIF1B, KIF5A, LGI3, LMTK1, LONRF2, MACF1, MAG, MAP1A, MAP2,
MAPK8IP1, MAPK8IP2, MAPT, MBP, MOBP, MOG, MTURN, MYCBP2, MYO5A, NAPB, NCAM1, NDRG2, NDRG4, NFASC, NMNAT2, NRXN1, NRXN2, OPALIN, OTUD7A, PACSIN1, PAFAH1B1, PAQR6, PCLO, PDE4DIP, PEX5L,
PHYHIP, PJA2, PLEKHB1, PLEKHH1, PLP1, PNMA8B, PPP2R2C, PREPL, PRKCE, PRR18, PSD3, PTPRD, QKI, RAB6B, RAPGEF4, RAPGEF5, RASGRF1, RBFOX1, RIMS3, RP5-1187M17.10, RPH3A, RUNDC3A, S100B, SCD5, SCN2A,
SCN2B, SEC14L5, SECISBP2L, SEPTIN4, SERINC1, SIK3, SLAIN1, SLC12A5, SLC17A7, SLC1A2, SLC22A17, SLC6A1, SLC6A17, SLC8A2, SLCO1A2, SNAP25, SNAP91, SNCB, SPAG9, SPOCK2, SPTAN1, SPTBN4, SRCIN1, STX1B, STXBP1,
SV2B, SYN1, SYN2, SYNE1, SYP, SYT1, SYT11, THRA, TIAM1, TMEM144, TMEM151A, TMEM151B, TMEM235, TMOD2, TPPP, TRIM2, TTLL7, TTYH2, UNC80, VPS13C, VSNL1, WDFY3, ZBTB18, ZEB2, ZNF365
